# Runx3 (runt related transcription factor 3) (part 3 of 3)

Organism: Mus musculus
Source: TFLink, small- and large-scale evidence

Targets, continued:
Cyfip2, Mroh8, Echs1, Carm1, Rhot1, Dtd2, Zdhhc15, Kif18a, Mtmr12, Hcar2, Cramp1, Trex1, Arhgef12, Capza1, Selenot, Tpst1, Plekhm2, Lamtor2, Copz1, Plec, Hbp1, Hdac10, Alms1, Mief1, Vac14,
Cyrib, Ralgapa2, Tmbim1, Tipin, Numbl, Pard6b, Sgk1, Cpsf4, Esrp2, Sdc4, Pdcd6ip, Cab39, Rrp1b, Cenpt, Hmmr, Gosr2, Rin3, Rlf, Tmem126a, Ccnc, Stxbp5, Pnpt1, Mob2, Atp5f1a, Lyrm2,
Tspan17, Pip4p1, Ptpn23, Unkl, Dnajc27, Slain2, Fkbp8, Ndc80, Aen, Lims1, Gadd45b, Irf7, Pmm2, Ankrd12, Aqp11, Ctla2b, Scrn3, Adamtsl2, Shkbp1, Ralbp1, Cap1, Gm43738, Atrnl1, Elovl6, Ssna1,
Fmnl1, Mmaa, Nipsnap1, Kdm1b, Gse1, Ets1, Tigd3, Pqbp1, Tln1, Syngap1, Dclre1a, Leprot, Cklf, H2bc12, Slc39a7, Rnf149, Mmp9, Foxn3, Ppig, Serinc3, Socs1, Fancg, Lmtk2, Tcof1, Usp9x,
Ddx19a, Ehd3, Cop1, Commd5, Inip, Pdia6, Atg101, C3, Cmip, Brwd1, Usp16, Zfp513, Tctn3, Spart, Dcaf11, Atp8a2, Ubr1, Pou2f1, Ighj1, Agbl3, Abhd13, Sdcbp, Mif, Mterf1b, Zdhhc3,
Tmem128, E4f1, Cbfb, Zbtb18, Slc16a3, 1110004F10Rik, Pigv, Eya3, Etfbkmt, Mettl25b, Zfyve27, Osgep, Med7, Ndufs8, Cmtr1, Armc10, Zfp386, Snx16, Rps6ka3, Orc5, Anapc13, Lmf1, Nfatc2, Mks1, Toe1,
Rcbtb1, Dyrk3, Arhgef1, Yipf2, P4ha1, Vps13a, Casp8, Tlcd2, Rrp12, Pabpn1, Ccdc93, Fosb, Phc2, Rassf2, Polr3f, Cyb5b, Camkk2, 6430550D23Rik, Gtf2h5, Dhrs7, Casp8ap2, Hsd17b13, Rab11b, Wdr82, Nop56,
Rbm22, Smg8, Eps15l1, Cast, Castor1, Inf2, Chrnb2, Arl2, Gm27029, Slc60a1, Mtrex, Cdc42se2, Slc61a1, Rubcn, Klk9, Misp3, Med14, Aars1, C1qtnf6, Ttll5, Faim, Plk3, Rab26, Hmbox1, Msrb1,
N4bp1, Rdh1, Jmjd1c, Hsd17b7, Mxi1, Tmed9, Wdr41, Pals2, Cenpe, Smpd2, Zfp326, Synpo, Tpm3, Akap10, Stam, Actn4, Otud6b, Gpr68, Hyou1, Gzf1, Mdh2, Acads, Ppard, Xrn1, Fchsd2,
Cyb561d1, Bcl10, Rpl37, Khk, Myl6b, Fbxo27, Zscan12, Egr1, Nipa2, Abhd5, Zfp790, Atp1b1, Rasa1, Exosc4, Dnajb2, Mettl23, Mex3b, Ube2e1, Adck5, Tra2b, Kcnk10, Znfx1, Ddit3, Ly9, Txnrd2,
Limd2, Lsm1, Rnft1, Fbxo34, Usp15, AW554918, Atf3, Hic2, Tgtp2, Nup153, Zfp866, Vps37b, Ndufb8, Herpud1, Mettl25, Ing4, Zfp943, Bbip1, Nrdc, Ap4m1, Stub1, Scn1b, Slc25a3, Pdss1, Ddx50,
Atxn3, Naif1, Abraxas1, Dnm2, Usp5, Trim46, Atp2a2, Cox5b-ps, Golph3l, Mcm7, Krcc1, Guk1, Wfs1, Retreg1, Pkn2, Tsen2, Foxn2, Atp1a2, Atraid, Hoxb5, Cfap54, Synj2bp, Pagr1a, Apobec3, Clspn,
Zfp367, Xrcc6, Opn3, Crybg1, Abt1, Krabd3, Rab21, Hadha, Pygb, Abcf2, Hdac8, Arpc5, Rnf8, Zfyve26, Eif4e2, Cd86, Cflar, Ift88, Dhx33, Lmln, Wac, St6galnac4, Sepsecs, Srsf10, Zfp46,
Dst, Lyar, Fbxo5, Tanc2, Golph3, Zfp954, Crtap, Lsm4, Spag6, Sec22c, Cux1, Atp1b3, Slc13a5, Morn1, Ogdh, Pop7, Serinc4, Slc35d1, Catspere2, Hmgcl, Tmem229b, Dsn1, Usp6nl, Atpsckmt, Ggct,
Dnajc9, Rprd1a, F8a, Map1a, Tsfm, Slc39a1, Rps9, Gcn1, Gm9758, Or4c29, Abcc6, Junb, Shld2, Odf2, Lsm3, Phf12, Snai3, Src, Syn1, Hilpda, Dera, Polr3k, Calm3, Pigl, Xkr5,
Hccs, Hk1, Mark2, Dnttip2, Nab2, Fbxl18, Sf3a2, Hhex, Cfdp1, Znhit2, Rac2, Fam222a, Smarcd3, Chkb, Eml1, Miga1, Zfp574, Napsa, Odad4, Nadk, Alkbh7, Mbd3, Mrps2, Ddx21, Fancd2,
1700064H15Rik, Snx1, Bpifb4, Gmnn, Thoc2l, Usp12, Inpp5d, Pds5a, C1rb, Mrpl14, Wrnip1, Lamtor5, Akr1a1, Elk4, Rpl21, Snx19, Tigd5, Gtf2h3, Mtif2, Exd2, Uqcrh, Qsox1, Stard9, Irak1bp1, Eif2b5,
Lmo4, Mtarc2, Acer3, Timm21, Imp4, Rtcb, Spdye4b, Prorsd1, Dock6, Cnot1, Rbm14, Pglyrp2, Tomm20, Slc16a10, Zup1, Btrc, Kif13b, Srek1ip1, Polr2h, Mtch2, Vmac, Eif5b, Bclaf3, Ireb2, Ascc2,
Sumf1, Ppp2r2d, Arl6ip5, Btbd9, Psmc1, Tmem167, E2f8, Nasp, Dyrk1b, Rbm18, Il6ra, Tmem260, Pycard, Apaf1, Fam53c, Nectin2, Ik, Zfp606, Hinfp, Disp2, Slc25a35, Tsc1, Dcakd, Arhgef40, Tdp2,
Ttc38, Fcrl1, Wapl, Pcsk7, Zfp142, Wdr35, Rfk, Nt5dc1, Sar1b, Rmnd5b, Plekhg5, A530084C06Rik, Nek6, Kctd9, Rcor2, C3ar1, Dnajc10, Nfic, Slc25a36, Gnas, Sec61g, Gmip, Mcat, Mknk1, Ubc,
Pde4a, Efcab3, Ccs, Pusl1, 2210016L21Rik, Arhgef10l, Taf8, Zfp933, Unc5b, Zc3h12b, Filip1l, Zfp65, Cryl1, Serinc5, Asns, Brd2, Sbds, Fbxw11, Minpp1, Taf15, Aar2, Stim2, Pigw, Hpcal4, Rhoh,
Gstm1, Cnppd1, Atg5, Bacc1, Dym, Psme3ip1, Prkch, Arrdc1, Kif9, Setdb2, Cstf2t, Bcl3, Perp, Nucleolin, Ccnt1, Cd3d, 9130213A22Rik, Tra2a, Hspbap1, Adcy7, Zfp764, Zfp710, Adam10, Mthfr, Atp10a,
Txndc5, Slc36a1, Pak1ip1, Rrp9, Ube2l3, Lyrm9, Cfp, Gm26938, Zfp64, Stip1, Ebag9, Arfgap3, Bambi, Gng2, Aph1a, Usf3, Nr1d2, Ift140, Snap47, Cnnm3, Rpl30, Ubr7, Slc25a24, Aida, Prelid3a,
Zzef1, Ptpn1, Alcam, Sirt7, Thnsl1, Tmem175, Hmgn2, Uqcrc1, Dok1, Csrp1, Haus2, Gak, Shcbp1, Mrps9, Hrk, Uvrag, Mtrr, Ankle2, Psmb6, Lmbr1, Zfp12, Mta3, Adipor1, Mrps22, Cbx4,
Zfr, Dtx4, Knop1, Rbmxl1, Havcr2, Pla2g4e, Mamstr, Nfkb1, Coro1a, Rrm1, Elob, Mlh3, Bank1, Prnd, Gmcl1, Rnf167, Pctp, Atg4c, Bag5, Tvp23b, Pde7a, Ythdf3, Cemip, Sptan1, Sik3,
Mettl3, Rab13, Proser3, Rara, Clhc1, Kazald1, Heg1, Rpl11, Foxred1, Zdhhc23, Naa20, Gbp8, Zfp280d, Zmat3, Lrrc3c, Got2, Cxcr4, Kifap3, Mon1b, Guf1, Lrriq3, Mid1ip1, Rad51d, Dnlz, Slc35g1,
Zcchc7, Lzic, Setd2, Galnt2, Relch, Trp53, Mon2, Lrba, Mrpl21, Ndufa8, Cnp, Git2, Rigi, Arap3, Slc39a14, Spmip2, Exoc3, Gtf2a1, Zfpl1, Cep19, Dcaf15, Rpap3, Surf4, Usp33, Smg1,
Pisd, Ankrd22, Lbh, Champ1, Diablo, Chd9, Hsd3b7, Pnn, Mef2a, Rgcc, Arfip2, Dnhd1, Dhx8, Shox2, Lsm7, Mrps15, Rad9b, Nsmce4a, Ski, Nop58, Fbh1, Aldh7a1, Alg12, Rint1, Cdk14,
Rap2c, Ggt1, Asb1, Thra, Exosc3, Stau2, Eri1, Csnk1g2, Heatr6, Vps28, Rbm39, Snx11, Mrps10, Dda1, Myl12b, Smurf1, Mei4, Cdc14a, Pnpla3, Golm1, Atp6v0a1, Med31, Recql5, Mthfd2l, Rnf170,
Chd4, Csn1s1, Gm16181, Spag7, Lrp10, Abhd17a, Sidt1, Rcc2, Slc23a2, Mbnl2, Nudt1, Skp1, Prpf40a, Sp1, Coprs, Sem1, Surf1, Spg7, Laptm4a, Tesmin, Cdc16, Pcbd2, Gtpbp1, Asf1b, Znrf3,
Taf5l, Gypc, Phax, Ltv1, Mycbp2, Tpx2, Carinh, Gins2, Rcc1, C2cd2, Spout1, Zbtb37, Akap8l, Cmtr2, Anks1, Sfxn3, Ppp6r3, Atg12, Mterf1a, Scai, Abcf1, Hddc2, Grpel1, Entrep3, Lyset,
Mid1, Pate2, Pop4, Nfyb, Plcl1, Map3k14, Maskbp3, Gm42957, Flot1, Pip5k1c, Cby1, Syce2, Herc3, Coq8b, Tob2, Eif2ak3, Septin9, Frat2, Ang, Hspa8, Slc16a1, Slc29a2, Oat, Aamp, Smarcad1,
Galt, Gmds, Foxp2, Tnfrsf13c, Ak9, Csgalnact1, Rsbn1l, Reep5, Ubn2, Tec, Gcnt2, H4c1, Adarb1, Ier2, Eya2, Qki, Pmepa1, Vps35l, Kif14, Adck1, Drc10, Tmem161b, Mon1a, Paxip1, Srd5a1,
Rasgrp2, Amn1, Pacs1, Man2b1, Smpd5, Nat10, Polr2d, Vcp, Zbtb4, G3bp1, Slc39a6, Gm10306, Smg7, Plekho2, Eef2kmt, Aurkaip1, Stat5b, Apoc2, Appbp2, Ddx59, Atg2b, Traf3ip2, Zswim7, Phf13, Ube2n,
Tuba1b, Slc31a1, Gtf3c1, Eif5, Pick1, Utp14a, Etv3, Cirsr, Eny2, Saraf, Thoc7, Dcun1d4, Tmem129, Dcph1, Gm43720, Blcap, Crip1, Cry2, Pcmt1, Ddx52, Plin5, Gatad2b, Lclat1, Rab40c, Tmem131,
Pim3, Rbms2, Zfp119b, Pik3r6, Zfp628, Plekhg1, Pls3, Kctd2, Slc30a5, Aldh18a1, Eif1, Xkr8, Ints5, Tmem179b, Zc2hc1c, Banf1, Ptrhd1, Pspc1, Nlk, Plrg1, Vsig10, Isg15, Adck2, Pak4, Rps6kb1,
Elf2, Upp1, B9d2, Atg3, Ficd, Rab22a, Cdc42, Gm28778, Sh3bp5, Ttc7, Akip1, S100a3, Rab8b, Uba3, Trappc12, Mafa, Lrrc63, Gmfg, Meis3, Tax1bp1, Ctsc, Rpe, Rab3gap2, Calr, Dhrs9,
Rps6ka5, Tmub1, Umad1, Iba57, Smg9, Il17ra, Mepce, Fastk, S100a2, Slc29a3, G6pc3, Rtn4ip1, Ywhaq, Ltbp1, Gm10644, Zfp558, Glud1, Homer3, Patz1, Arglu1, Npat, Fbrsl1, Vasp, Ndel1, Prr11,
AA474408, Gpn1, Apeh, Ltb4r1, Tatdn1, Fpgt, Rnf157, Tnpo3, Amz1, Fam13b, Camk2n2, Psmb9, Krtap10-27, Tyw5, Gas2l3, Mtch1, Riok2, Tnfrsf8, Supt20, Creld2, Hs1bp3, Dennd4c, Sik2, Mrrf, Nucks1,
Stkld1, Nav2, Tsc22d4, Ccdc34, Ropn1l, Oma1, Cd200r4, Rcn1, Rnf43, Suz12, Il17rb, Telo2, Bcl2l15, Ascc3, Zfp40, Hadhb, Gatd3a, Dars1, Cep104, Pus3, Rtel1, Snrnp40, Gm10382, Skil, Gnptab,
Slc15a3, Ppp4r1, Ift122, Sec24b, Kcnab2, Pak6, Scn5a, Tmem184b, Yars1, Vcpip1, Srsf6, Itpk1, 2610021A01Rik, Stxbp2, Tmem39a, Pxk, Prkab2, Slc4a7, Rcbtb2, Sorcs2, Tmem41b, Ash2l, Coil, Fam50a, Kntc1,
Zscan2, Pdpk1, Sys1, Zranb3, Plekha3, Samm50, Rock1, Hnrnpa1, Erlin2, Clk3, Clk4, Mtor, Csrnp2, Riox2, Ccdc117, Emc2, Tst, BC048507, Kbtbd7, Dynlt5, Eeig1, Prpsap2, Smarcd2, Slc7a1, Csde1,
Gnpnat1, Mrpl3, Bfsp2, Golga4, Pepd, Serf2, Serbp1, Cdk1, Gm29609, Zc3h13, Apbb1, Spindoc, Ing2, Clcn7, Camkmt, Ccl4, Ppp2r5a, Smim29, Nln, Arl4d, Cx3cr1, Necap1, Ogfod3, Akap7, Rps25,
Polr3d, Utp6, Nr4a2, Slc12a6, Cope, Polr1d, Tmed1, Cyp51, Ikzf5, Get4, Washc4, Ube2i, Zfp825, Chmp6, Slc25a32, Kpna4, Rap1b, Mindy1, Eml4, Birc6, Zfand6, Trappc2l, Zfp26, Ssbp1, Rab35,
Pcbp3, Ccz1, Igsf11, Rnpc3, Wdr31, Arl5a, Mns1, Eif4a3, Bnip2, Tinf2, Chchd2l2, Bicdl1, Pacc1, Wasl, Alg14, Med22, Zfp747, Ptges2, Trim56, Rnf141, Derpc, Tet1, Ctsb, Trp53rka, Tmem232,
Cpeb2, Ppat, Zbtb38, Ak6, Pik3ip1, Ttll13, Il6, Usp32, Zfp619, Rbm4b, Trrap, Pex19, Vcf1, Pdlim2, Rpl3, Traf3ip3, Or52z12, Crybg2, Plcb3, Rnf13, Utp3, Pglyrp1, Rragc, Csnk2a1, Zscan25,
Msh2, Gtf2h1, Lcp1, Trav16, Tbc1d2, Rad18, Map7d1, Pik3c2b, Atp5po, Hcls1, Gss, Cpap, Entpd7, Plekhj1, Fbxl19, Trmt112, Pik3r3, 2310033P09Rik, Ift81, Dus1l, Prtn3, Vps37d, Ntng2, Foxo3, Rad50,
Clcc1, Gpr132, F2r, Abcd1, Golgb1, Ddx23, Nubp2, Zcwpw1, Senp8, Fbxl12, Ubr4, Abce1, Lman1, Zfp652, Ncapg2, Rhbdf2, Zfand5, Cox5b, Nktr, Zfpm1, Rfwd3, Zfp579, Zmynd11, Fam161a, Siah1b,
Polm, Efemp2, Cc2d1a, Sntb1, Wipi2, Sla2, Adam17, Tbc1d4, Kif21b, E2f6, Ap5b1, Krr1, Atp11b, Etfdh, Mad2l1bp, Crnkl1, Hnrnpa0, Mynn, Slc12a7, B4galt1, Frat1, Tusc2, Pabir1, Ptrh2, Klhl28,
Dph1, Wsb2, Spata2, Neil1, Flt3l, Pofut4, Cnot4, Plpbp, Dtnb, Cdk9, Zfp655, Rbm17, Cox6a1, Mr1, Helb, Spem2, Tmigd3, Wars2, Mapk6, Pax5, Nedd4, Zbtb9, Nsun4, Tap1, Gm10699,
Cep78, Ric8a, Mybbp1a, Zbtb26, Tm9sf2, Gm20390, Elovl4, Hprt1, Nrip1, Mbd2, Ccdc47, Epsti1, Tpm1, Thumpd3, Tjp2, Eif2b3, Mzt2, Abcb7, Pigk, Timcc, Plekhb1, Lyrm4, Cnih4, Uevld, Aplp2,
Atp5mc2, Nmnat1, S1pr5, Naglu, Mrtfa, Rtca, Tmem245, Adipor2, Btbd8, Nufip2, Slc19a1, Kat7, Radil, Ing3, Gclm, Tcam1, Ddx39a, Tfcp2, Ift57, Ptbp3, Klf11, Ncstn, Ttc39b, Zfp664, Mrto4,
Ino80e, Ganc, Pecam1, Camkk1, Klf10, Med24, Sec16a, Mfhas1, Wdr33, Ifng, Nmt1, Nadsyn1, Acvr1b, Tmem167b, Cdca3, Zfp715, Stau1, Macroh2a1, Wdhd1, Myo1d, Gm10447, Naa25, Rhou, Cdk4, Srp68,
Abcg2, Hnrnpa2b1, Brwd3, Usp25, Gchfr, Mylip, Ptpa, Cdadc1, Fnip2, Fgf9, Tgif1, Paqr8, Mex3c, Spaca6, Ccng2, Baz1a, Gm10941, Odaph, Pold1, Ppm1j, Lgalsl, Samhd1, Pcdhgb5, Batf3, Ccnh,
Tspan33, Enkd1, Adsl, Mff, Ndufb5, Inafm2, Kif3a, Vps13b, Med25, Srsf9, Tamm41, Rfc4, Ntmt1, Ate1, Cct7, Mecp2, Hexd, Ruvbl1, Slc72a1, Copg2, Cacnb3, Phykpl, Aldh3b2, Gstm7, Sympk,
Ggt5, Fbxo3, Xrcc4, Dctn1, Kctd5, Nelfa, Mbtps2, Rbx1, Ndufs5, Mtfmt, Nicn1, Ulk2, Zfp160, Ankrd9, Nopchap1, Atf6, Timmdc1, Prpf6, Zfp518b, Cant1, Ttpa, Pttg1, Noc4l, Prkcb, Itprid2,
Uso1, Lbhd1, Ubqln4, Tor1b, Klrd1, Thtpa, Nrde2, Idh3b, Smim30, Ubald1, Susd1, Zfp212, Ighv1-18, Vhl, Fktn, Lmna, Supt5, Babam2, Vma22, Tha1, Hmga1, Nphp1, Phf24, Tbc1d15, Swi5,
Rhoq, Mettl28, Alg2, Timm10, Rbks, Mettl15, Fbxo30, Ctbs, Dnah11, Slc66a2, Hspbp1, Dvl3, Mlh1, Prss16, Fhl4, Zfp553, Farp1, Mcur1, Arid3b, Stoml2, Tll2, Exosc7, Orc2, Rnf44, Mms19,
Klrk1, Atp1a3, Cul3, Cabyr, Zhx1, Mterf3, Slc35h1, Lsm12, Kat6b, Gzmc, Atl2, Slc5a3, Siae, Sh2d6, Akap13, Gm20503, Acbd4, Invs, Fam117b, Tmed3, Adora3, Bola1, Rnf126, Ipp, Elp1,
Zdhhc13, H1f4, Dusp28, H2ax, Ppp1cb, Dact3, Bub1, Bckdha, Ppp6c, Gpx1, Cpeb3, Prkar1b, Adamtsl4, Dusp10, Tmem87a, Sod2, Ppm1a, Rps20, Psmd12, Ccnd2, Mpp2, Plekhh3, Srpk2, Fgfrl1, Lca5,
Tmem203, D8Ertd738e, Arpc2, Zmiz1, Ranbp2, Tmem243, Ubn1, Scaf4, H2bc18, Slc25a4, Acaca, Taf7, Sec62, Dido1, Golga2, Sgtb, Plgrkt, Smpd1, Nek4, Rnf6, Trim41, Dxo, Wdsub1, Smim8, Bak1,
Ublcp1, Syne3, Lig4, Ighv1-42, Tbc1d10c, Tle4, Rbm12, Yju2b, Brpf1, Cebpg, Iqgap2, Slc30a9, Lin54, Ccdc186, Ndufv3, Gjc2, Usp18, 4930523C07Rik, Rgs2, Dele1, Wasf1, 3110070M22Rik, Slc12a9, Eif2b4, Tsc22d3,
Dusp3, Fam199x, Rars1, Akt2, Lats2, Cadm4, Obi1, Selenok, Zfp39, Ccdc86, Zwilch, Vrk1, Abcc4, Ccdc124, Polr3gl, Epn1, Gnb4, Ginm1, Mrnip, Smap2, Pdap1, Nabp2, Praf2, Rsrp1, Tnfaip1,
Taf3, Fubp3, Prkrip1, Cbl, Psma6, Ptcd3, H2ac22, Abcb6, Nsun5, Maff, Ino80, Pwwp2a, S100a4, Adk, Thoc3, Ctxn1, Atxn7, Birc3, Gsto2, Tomm5, Rtn4, Cdc6, Cep120, Zbtb41, Cul4a,
Fam241b, Nav1, Wbp11, Arih1, Tet2, Trim21, Pik3c3, Ext2, Mrpl18, Klrc2, Efl1, Csf2, Cnot12, Adam8, Atp13a3, Erc1, Slc16a6, Eid2b, Ech1, Ppp3r1, Tmem248, Gbf1, Chd1, Dcaf8, Cdca7,
Smchd1, Slc27a4, Znrf1, Msi2, Nr2c2, Zfp646, Hnrnph3, Med8, Vamp5, Ddx55, Slc35b4, Flvcr1, Klhdc8b, Rsl1, Gtpbp2, Abhd11, Tmem80, Kctd18, Baiap3, Def6, Klf13, Dnajc25, Ap5s1, Cep295nl, Akap1,
Kri1, Slc17a5, Nedd9, Gclc, Polr2i, Rsph1, Polr2b, Msl3l2, Ivns1abp, Hap1, Snai1, Hibch, Tmem69, Eefsec, Hoxa7, Tfe3, Rsrc2, Ccdc57, Rev3l, Swsap1, Megf11, Nkiras1, B4galnt1, Ankrd54, Prrc1,
Tnfsf14, Pcyox1l, Cfap126, Nfatc3, Thoc1, Muc1, Atn1, Ncapg, Napa, Slc30a1, Zbtb14, Txndc16, Taf11, Slc12a2, Ywhag, Snrnp200, Tbl3, Erap1, Dhrs1, Jmjd6, Zkscan5, Cyb5a, Ift54, Sdhaf2, Aurka,
Slc25a1, Nars1, Ctsa, Birc2, Repin1, Zfp7, Commd8, Wbp4, Fhit, Plbd2, Bcas3, Il21r, Gps1, Bfar, Galnt12, Wtap, Afmid, Mllt1, Oser1, Hipk2, Abcg1, Setd1a, Bin3, Ocel1, Eef1g,
Bcap29, Sugp1, Tbc1d23, Pou6f1, Nkd1, Donson, Zfp90, Pkp2, Chsy1, Lsm6, Zfp709, Pygl, Pus10, Tssk6, Plcl2, Luzp1, Zfp24, Nckap5l, Mrpl16, Cep112, Nmt2, Qtrt2, Spry1, Faap20, Duoxa1,
Pym1, Trav5-1, Impa1, Chmp1b2, Uba52, Mfge8, Elmod2, Rab5c, Cep250, Hjurp, Foxj2, Rfx2, Ocm, Rnf115, Ptpn4, Lgmn, Trip4, Trim12c, Zfp637, Noazfp, Otub1, Kifc5b, Chaf1b, Cux2, Sccpdh,
Mcm2, Zbtb43, Hsp90aa1, Cinp, Iah1, Tcp1, Ddrgk1, Use1, Lin37, Gstt3, Fadd, Mmab, Arhgef16, Kif23, Sart3, Zfp953, Cmss1, Mfsd12, Prkag2, Hoxc5, Cdc34, Timm22, Gimap9, Rrp15, Rad52,
Gm8113, Spg21, Memo1, Dctn5, R3hdm4, Ahsa2, Emd, Tmco1, Fam3a, Eml6, Crtc3, Ccna2, R3hcc1l, Igflr1, Srrm2, Mapk1ip1, Wipf1, Bag2, Tuba1a, Gdpgp1, Hras, Ppp2r3a, Prkca, Nfxl1, Cerkl,
Hint3, Nxt1, Ptk2b, Stx6, Faah, Tmed7, Ube2v2, Srrd, Rbm3, Mdc1, Marchf6, Hemgn, Bmf, Ak3, Zfp493, Dnaaf19, Ptma, Gm13547, Fads1, Tpra1, Stn1, Capn3, Dus2, Cyb5d2, Cgrrf1,
Ubxn4, Wdr45b, Pip5kl1, Mgat4a, Dusp5, Dpysl5, Maco1, Nol11, Upf1, Idnk, Eif4g1, Cd28, Pcx, Haus8, Atg4d, Nop9, Lat, Rapgef3, Spn, Nsun2, Tnip2, Mrpl9, Atm, Pgam1, Ca7,
Slc26a6, Trappc2b, Pabpc4, Cers2, Mrpl12, Elmod3, Snd1, Rbpj, Rnf20, Mrpl20, Zfp398, Inpp5f, Triobp, Ptpn5, Pou2f2, Taf9, Trappc13, Them6, Pelo, Rock2, Fam76b, Stk4, Selenoi, Ltbp2, Snapc1,
L3mbtl2, Isg20, Cers6, Diras2, Dync1h1, Gramd1b, Vkorc1l1, Plxdc2, Myo9b, Dnase2a, Suclg1, Actl6a, Haus3, Kiss1r, Borcs6, Pet100, Zer1, Scyl2, Foxm1, Prpf18, Gm14325, Szt2, Sec61a2, Usp31, Tubgcp2,
Ddx56, Hspb6, Saysd1, Gfm1, Rtl8b, Zfp597, Fzd9, Ago3, Wdr83, Rasal2, Tsn, Dcaf13, Arhgap18, Dhx34, Luc7l2, Prpf19, Commd10, Clint1, Zmym6, Irf2bp2, Arf1, Epm2aip1, Mttp, Prkacb, Gm973,
Jaml, Ankfy1, Clcn4, Gnpat, Gm28042, Tagap, Dapk2, Gabarapl2, Xtbd1, Nudt9, Atp8b4, Flt3, Med1, Commd1, Gxylt1, Capn7, Cdt1, Mllt10, Spns1, Bola3, Fam174c, Sergef, Cipc, Cntrob, Naa40,
Ddx25, Nup42, Tyw1, Nub1, Gstz1, Uqcc1, Psmb3, Impa2, Thap11, Mrps30, Bace2, Parpbp, Upp2, Cep20, Thg1l, Prelid1, Ppih, Gpr171, Uba6, Fmnl3, Rabep2, Pop5, Icam2, Tpk1, Dnpep,
Atp2a3, Slc7a8, Hectd4, Srsf2, Slc20a1, Slx4, Khnyn, Cyb561a3, Spaca9, Rbm5, Ehd4, Dcaf6, Aif1, Sesn3, Traj15, Traf1, Casp2, Pcyt2, Marf1, Podxl, Slc35a5, Slc31a2, Kiaa0100, Dhx58, Prorp,
Arhgap21, D930020B18Rik, Npdc1, Wls, Mcmbp, Acox1, Odc1, Mrps17, Zbtb10, Ciart, Gpank1, Pigq, Lactb, Dhcr7, Gorasp2, Fkbp3, 4930519P11Rik, Rpl15, Cfap70, Stx7, Tpp1, Tacc3, Qtman, Ormdl3, Nit1,
Maged2, B4galnt4, Zfp11, Vwa1, Snrpd1, Mad2l1, Rapgef2, Exo5, Yes1, Stk17b, Mapk8, Rab23, Disc1, Rdh10, Itgax, Cfap251, Zmynd12, Pbx3, Ndufa5, Atp6v1f, Ninj2, Soat1, Desi1, Erp29, Washc2,
Zfp148, Plekha2, Aaas, Mxd4, Lgals3bp, Celf5, Lsm10, Nkx1-2, Axdnd1, Cep170, Cisd2, Sf3b1, Rlim, Ckap5, Klf4, Gpbp1l1, C1ql1, Szrd1, Cd3g, Asb8, Nat9, Taf1a, Hoxc10, Kif19a, Rpl27,
Snapc2, Thada, Zfp382, Tmem115, Npc1, Usp45, Med10, Aff1, Ubox5, Tspyl1, Ctns, Atad3a, Apoo, Cfap52, Sharpin, Jmjd4, Rpl19, Brd1, Tm6sf2, Cyp46a1, Sema4a, Vps26c, Tspan5, Il5, Ccr5,
Cd226, Tmem217, B3galnt2, Klhl15, Ppm1h, Git1, Ppip5k1, Cggbp1, Midn, Msh6, Apol7e, Tiam2, Tubd1, Chuk, Ccdc88b, 1810010H24Rik, Nkg7, Dnajc30, Tmem164, Acap3, S100pbp, Snrpg, Creb3, Fis1, Ssh2,
Usp28, Mrpl23, U2af2, Dync2h1, Pex3, Zfp426, Il12rb2, Rps19, Wars1, 4933424G06Rik, Zfp800, Gamt, Sec13, Sh3gl1, Tnpo2, Qpctl, Slc37a2, Ergic3, Batf2, Gpd2, Fancc, Apobr, Yeats2, Pomt1, Serpinb6a,
Pik3r2, Ssb, Tram1, Slc35e1, Catsper2, Mgat5, Stt3b, Rp9, Peds1, Tex264, Zmym4, Polb, Id3, Jrkl, Rab5if, Pabpc1, Cenpk, Mdp1, Mis18bp1, Nuggc, Rbbp5, Dmac1, Depdc1b, Fasn, Eapp,
Ghdc, Slc25a5, Znhit3, Atp6v0c, Dnajb5, Dcst1, Tollip, Gtf2i, Tm9sf3, Cul1, Cd244a, Rogdi, Fbxo33, Bin2, Txnrd3, Fam133b, Top1mt, Xrcc3, Zdhhc5, Lmbrd2, Zc3h12a, Hes6, Slc39a9, Ccdc177, Il7r,
Cetn4, Snx14, A430033K04Rik, Nr4a1, Ndufv1, Rab18, Tshz3, Btg2, Duox2, Dnajc11, Eif4b, Clip3, Katnal1, Kcna3, Dock11, Men1, Aup1, Sp110, Gopc, Wdr36, Polr2a, Il6st, Ccdc61, Srcin1, Opa1,
Srsf11, Wdr59, Pmpca, Hnrnpa3, Tspan4, Dctd, Setbp1, Tmem266, Lrch3, Efr3a, Tbc1d5, Ankrd40, Sufu, Lysmd3, Gzmb, Pcnp, Ccdc43, Gm27021, Rbm4, Synj2, Grik2, Bcl6, Rplp2, Ttc9b, H2az1,
Pole, Atp5f1c, Lsm11, Itgb3bp, Gpr107, Itpa, Ythdf2, Xrn2, Ap2a2, Vwa5a, Arhgap12, Abca7, Mtmr6, Ccr7, Dnm1l, Arap1, Cyth3, Slc43a2, Dip2b, Sh2d3c, Magt1, Ablim2, Pigz, Zfp143, Mitd1,
Stoml1, Gm21992, Gm14137, Matcap1, Rab2b, Ddb1, Micall2, Osbpl9, Asphd2, Acot13, Pax6, Incenp, Scarb2, Rpl9, Abca5, Lin7c, Avl9, Sugt1, Trappc3l, Gpbp1, Tox4, Tm2d3, Rft1, Arhgap17, Hist1h2ap,
Tnfrsf26, Rmnd5a, Usp37, Ascc1, Ccdc40, Bora, Nxf1, Rbm48, Vcf2, Gm43302, Gbp11, Fbxo36, Colgalt2, Shroom1, Edem2, Tmem50b, Ccnl2, Smim13, Nceh1, Trim62, Map2k1, Ikzf3, Ccdc15, B3gat3, Aasdh,
Tfip11, Dnai4, Sema4d, Akt1, Morc2a, Fosl2, Gpr155, Dmxl1, Cplane1, Rmdn1, Ints7, Itpr3, Gga1, Kifc2, Fyn, Cnbd2, Hsd17b12, Cdkn2b, Ccar1, Gm29394, Ppfia1, Dusp6, Cep152, Commd6, Cd53,
Dph6, Cars2, Tpd52l2, Gpr162, Zfp942, Lrch4, Xrcc2, Rps14, Ezh1, Fxr1, Clk2, Mknk2, Mecr, Arpc4, Anp32a, Psmb4, Ifrd2, Sh2d2a, Itga8, Tpgs1, Trpm4, Icmt, Tmem33, Upk1a, Ddx3x,
Agk, Fndc11, B230307C23Rik, Ephb2, Lig1, Efcab14, Irgq, Lin7b, Armc1, Abr, Cdc37, Zfp974, Depdc5, Fam32a, Rps19bp1, Bicdl2, Rps27a, Pwwp3a, Scamp3, Cblb, Tob1, Glod4, Oxr1, Apobec1, Snrpe,
Tent4b, Pus1, Col6a2, Cnot10, Arrdc4, Prkag1, Ddx19b, Plekha1, Dctn2, Chchd7, Med4, Afg3l1, Pole3, Mettl1, Pdxdc1, Polr1a, Gon4l, Dyrk2, Lsm14a, Stk10, Usp2, N4bp2l2, Ap1b1, Atp5mj, Rhbdd1,
Isg20l2, Zfp58, Zkscan1, Tgfa, Alg6, H2bc7, Bmi1, Adamts14, Wee1, N4bp2, Sanbr, Ppp2cb, Smarcal1, Nop53, Actr1b, Fermt3, 4933406P04Rik, Pxdc1, Commd3, Ppan, Pycr3, Ralgapa1, Piwil4, Rexo5, Tbx21,
Phb2, Fcho1, Ube2m, Lrrc61, Smdt1, Ciapin1, Kctd13, Rer1, Vkorc1, Pigu, Selenos, Sema4c, Cercam, Hs3st1, Ndufb7, Ptgr2, Slc52a3, Adss1, Mettl5, Kpna3, Pcm1, Tbc1d17, Lsm14b, Tmem223, Max,
Zdhhc6, Plp2, Cfap57, Nelfb, Kctd14, Frs2, Sbk2, Khsrp, Ap3d1, Aplf, Ebna1bp2, Tex10, Rpp25l, Septin6, Rbm15, Stx16, Natd1, Mylpf, Eif3g, Kansl3, Kif15, Card19, Usp14, Tnfrsf23, Adra1d,
Urgcp, Zcchc10, Eif3h, Ptpn9, Edem3, Cwc27, Fam171b, Exoc1, Rflnb, Papln, C2cd3, Homer1, Pofut1, Znhit6, Ybx3, Ap2s1, Nap1l4, Vamp4, Sec61b, Ndufaf4, Gbp6, Rragb, Asic5, Dynlrb2, Utp18,
Trp53inp2, Atp5mk, Zc3h11a, Ddi2, Slc38a12, Dock3, Mutyh, Zfp786, Sdccag8, Hdac4, Gm2a, Cimap3, Trim23, Pkp4, Inpp4a, Ankrd37, Clcn2, Chd8, Bub3, Atp5if1, Larp7, Ampd2, Canx, Grcc10, Polr3c,
Mrfap1, Map1lc3b, Ipo5, Morn5, Golga7, Lck, Uchl3, Ppp5c, Ccdc107, Pik3cg, Arhgap6, Mettl16, Serhl, Wdr4, Rpp38, Ercc3, Pdlim7, Nit2, Gng5, H3c1, Kmt2a, Mdm4, Drc1, Mtdh, Cops5,
Sec11c, Syt11, Ehbp1l1, Atp5mc3
